Curated Gene Ontology annotations of one organism
Evidence codes: EXP inferred from experiment; IDA direct assay; IEP expression pattern; IMP mutant phenotype; IPI physical interaction; ISS sequence or structural similarity; NAS non-traceable author statement

(R)-2-hydroxyglutarate dehydrogenase activity (molecular function, GO:0051990)
- ydiJ (D-2-hydroxyglutarate dehydrogenase): enables, ISS

2,5-dihydroxypyridine 5,6-dioxygenase activity (molecular function, GO:0047075)
- nicX (2,5-dihydroxypyridine 5,6-dioxygenase): enables, IDA PMID:18678916

3'-5' DNA helicase activity (molecular function, GO:0043138)
- PP_1103 (ATP-dependent helicase Lhr-Core): enables, IDA PMID:30224353

3'-5' DNA/RNA helicase activity (molecular function, GO:0033679)
- PP_1103: enables, IDA PMID:30224353

3-dehydroshikimate dehydratase activity (molecular function, GO:0046565)
- quiC1 (3-dehydroshikimate dehydratase): enables, IDA PMID:27706847

4-hydroxy-4-methyl-2-oxoglutarate aldolase activity (molecular function, GO:0047443)
- galC (4-carboxy-4-hydroxy-2-oxoadipic acid aldolase): enables, EXP PMID:21219457

4-hydroxyproline epimerase activity (molecular function, GO:0047580)
- proR (4-hydroxyproline 2-epimerase): enables, EXP PMID:23995642

4-oxalmesaconate hydratase activity (molecular function, GO:0047584)
- galB (4-oxalmesaconate hydratase): enables, IDA PMID:21219457

5-aminovalerate:2-oxoglutarate transaminase activity (molecular function, GO:0047589)
- PP_4108 (2-aminoadipate transaminase): enables, EXP PMID:31064836
- davT (5-aminovalerate aminotransferase DavT): enables, IDA PMID:11679348

6-hydroxynicotinate 3-monooxygenase activity (molecular function, GO:0043731)
- nicC (6-hydroxynicotinate 3-monooxygenase): enables, EXP PMID:27218267

ATP binding (molecular function, GO:0005524)
- amgK (N-acetylmuramate/N-acetylglucosamine kinase): enables, IDA PMID:23831760

ATP hydrolysis activity (molecular function, GO:0016887)
- PP_1103: enables, IDA PMID:30224353

D-glycero-beta-D-manno-heptose 1,7-bisphosphate 7-phosphatase activity (molecular function, GO:0034200)
- gmhB (D-glycero-beta-D-manno-heptose-1,7-bisphosphate 7-phosphatase): enables, EXP PMID:25848029

DNA-binding transcription activator activity (molecular function, GO:0001216)
- catR (HTH lysR-type domain-containing protein): enables, IPI with RefSeq:NC_002947.3 PMID:1649820; enables, IPI with RefSeq:NC_002947.3 PMID:9079907; enables, EXP PMID:1649820
- glnG (DNA-binding transcriptional regulator NtrC): enables, IPI with RefSeq:NC_002947.3 PMID:19648236
- gltP (Probable glutamate/aspartate-proton symporter GltP): enables, IPI with RefSeq:NC_002947.3 PMID:18310026
- phhR (HTH-type transcriptional regulatory protein TyrR): enables, IPI with RefSeq:NC_002947.3 PMID:17217960; enables, IPI with RefSeq:NC_002947.3 PMID:19781550; enables, IMP PMID:17217960
- colR (DNA-binding response regulator): enables, IPI with RefSeq:NC_002947.3 PMID:19445690
- PP_2144 (HTH tetR-type domain-containing protein): enables, IPI with RefSeq:NC_002947.3 PMID:11914368
- fnrA (DNA-binding transcriptional dual regulator): enables, IPI with RefSeq:NC_002947.3 PMID:18341582
- ihfA (Integration host factor subunit alpha): enables, IMP PMID:21958188
- crp (DNA-binding transcriptional dual regulator): enables, IMP PMID:22081386; enables, IPI with RefSeq:NC_002947.3 PMID:22081386
- rpoN (RNA polymerase sigma-54 factor): enables, IPI with RefSeq:NC_004956.1 PMID:19570137

DNA-binding transcription repressor activity (molecular function, GO:0001217)
- hmgA (Homogentisate 1,2-dioxygenase): enables, IPI with RefSeq:NC_002947.3 PMID:15262943
- hexR (HTH-type transcriptional regulator HexR): enables, IPI with RefSeq:NC_002947.3 PMID:19506074
- glnG: enables, IPI with RefSeq:NC_002947.3 PMID:20735780; enables, IMP PMID:20735780
- lexA2 (LexA repressor 2): enables, IMP PMID:15458417
- pcaR (Transcription regulatory protein (Pca regulon)): enables, IMP PMID:8083169
- colR: enables, IPI with RefSeq:NC_002947.3 PMID:19445690
- PP_2144: enables, IPI with RefSeq:NC_002947.3 PMID:11914368
- ptxS (HTH-type transcriptional regulator PtxS): enables, IPI with RefSeq:NC_002947.3 PMID:20581202
- fnrA: enables, IPI with RefSeq:NC_002947.3 PMID:18341582
- ihfA: enables, IPI with RefSeq:NC_002947.3 PMID:17217960; enables, IMP PMID:17217960

FAD binding (molecular function, GO:0071949)
- thiO (Glycine oxidase): enables, IDA PMID:26875494

L-2-aminoadipate:2-oxoglutarate transaminase activity (molecular function, GO:0047536)
- PP_4108: enables, EXP PMID:31064836

L-malate dehydrogenase (NAD+) activity (molecular function, GO:0030060)
- mdh (Probable malate dehydrogenase): enables, ISS

NADH dehydrogenase (quinone) (non-electrogenic) activity (molecular function, GO:0050136)
- chrR (Quinone reductase): enables, EXP PMID:15840577

NADPH dehydrogenase (quinone) activity (molecular function, GO:0008753)
- chrR: enables, EXP PMID:15840577

UTP binding (molecular function, GO:0002134)
- murU (N-acetylmuramate alpha-1-phosphate uridylyltransferase): enables, IDA PMID:25767118

alanine racemase activity (molecular function, GO:0008784)
- dadX (Alanine racemase, catabolic): enables, EXP PMID:23995642

aliphatic amine dehydrogenase activity (molecular function, GO:0030058)
- qhnDH (Quinohemoprotein amine dehydrogenase subunit gamma): enables, ISS

amino-acid racemase activity (molecular function, GO:0047661)
- alr (Broad specificity amino-acid racemase): enables, EXP PMID:23995642

arginine racemase activity (molecular function, GO:0047679)
- alr: enables, EXP PMID:23995642

aspartate kinase activity (molecular function, GO:0004072)
- PP_4473 (Aspartate kinase): enables, IDA PMID:5441401

carbohydrate derivative binding (molecular function, GO:0097367)
- murU: enables, IDA PMID:25767118

carbohydrate kinase activity (molecular function, GO:0019200)
- amgK: enables, IDA PMID:23831760

carboxylesterase activity (molecular function, GO:0106435)
- estP (Esterase EstP): enables, IDA PMID:20931591

ferrous iron binding (molecular function, GO:0008198)
- galA (Gallate dioxygenase): enables, IDA PMID:16030014

gallate dioxygenase activity (molecular function, GO:0036238)
- galA: enables, IDA PMID:21219457; enables, IDA PMID:16030014

glutarate dioxygenase activity (molecular function, GO:0106343)
- glaH (Glutarate 2-hydroxylase): enables, EXP PMID:31064836

glutarate-semialdehyde dehydrogenase (NADP+) activity (molecular function, GO:0102810)
- davD (Glutarate-semialdehyde dehydrogenase): enables, ISS

glycerol kinase activity (molecular function, GO:0004370)
- glpK (Glycerol kinase): enables, ISS

glycine oxidase activity (molecular function, GO:0043799)
- thiO: enables, IDA PMID:26875494

homogentisate 1,2-dioxygenase activity (molecular function, GO:0004411)
- hmgA: enables, IDA PMID:23858455

homoserine O-succinyltransferase activity (molecular function, GO:0008899)
- metXS (Homoserine O-succinyltransferase): enables, EXP PMID:28581482

hydrolase activity, acting on carbon-nitrogen (but not peptide) bonds, in linear amides (molecular function, GO:0016811)
- nicF (Maleamate amidohydrolase): enables, IDA PMID:18678916
- nicD (N-formylmaleamate deformylase): enables, IDA PMID:18678916

identical protein binding (molecular function, GO:0042802)
- tauD (Alpha-ketoglutarate-dependent taurine dioxygenase): enables, IPI with UniProtKB:Q88RA3 PMID:22221834
- ptxS: enables, IPI with UniProtKB:Q88HH7 PMID:20581202
- tsaA (Thioredoxin peroxidase): enables, IPI with UniProtKB:Q88NW9 PMID:26278368
- rpoN: enables, IPI with UniProtKB:P0A171 PMID:23320542

intramolecular oxidoreductase activity, transposing C=C bonds (molecular function, GO:0016863)
- galD (4-oxalomesaconate tautomerase): enables, IDA PMID:21219457

iron ion binding (molecular function, GO:0005506)
- hmgA: enables, IDA PMID:23858455
- tauD: enables, IDA PMID:22221834

long-chain fatty acyl-CoA hydrolase activity (molecular function, GO:0052816)
- estP: enables, IDA PMID:20931591

lysine racemase activity (molecular function, GO:0018113)
- alr: enables, EXP PMID:23995642

magnesium ion binding (molecular function, GO:0000287)
- murU: enables, IDA PMID:25767118
- quiC1: enables, IDA PMID:27706847

maleate isomerase activity (molecular function, GO:0050076)
- maiA (Maleate isomerase): enables, ISS

molecular function activator activity (molecular function, GO:0140677)
- PP_1586 (Killer protein): enables, IMP PMID:30814507

monooxygenase activity (molecular function, GO:0004497)
- nicC: enables, IDA PMID:18678916

ornithine cyclodeaminase activity (molecular function, GO:0008473)
- ocd (Ornithine cyclodeaminase): enables, EXP PMID:23806148

oxidoreductase activity, acting on CH or CH2 groups (molecular function, GO:0016725)
- nicB (Nicotinate dehydrogenase subunit B): enables, IDA PMID:18678916
- nicA (Nicotinate dehydrogenase subunit A): enables, IDA PMID:18678916

oxidoreductase activity, acting on paired donors, with incorporation or reduction of molecular oxygen, NAD(P)H as one donor, and incorporation of one atom of oxygen (molecular function, GO:0016709)
- PP_2805 (Baeyer-Villiger monooxygenase): enables, IDA PMID:17530181

oxo-acid-lyase activity (molecular function, GO:0016833)
- galC: enables, IDA PMID:21219457

phosphatase activity (molecular function, GO:0016791)
- mupP (N-acetylmuramic acid 6-phosphate phosphatase): enables, IDA PMID:28351914

protein homodimerization activity (molecular function, GO:0042803)
- hemF (Oxygen-dependent coproporphyrinogen-III oxidase): enables, ISS

protein-arginine rhamnosyltransferase activity (molecular function, GO:0106361)
- earP (Protein-arginine rhamnosyltransferase): enables, IDA (has input UniProtKB:Q88LS0) PMID:28951478

sequence-specific DNA binding (molecular function, GO:0043565)
- pcaR: enables, IPI with RefSeq:NC_002947.3 PMID:10231483
- cra (HTH lacI-type domain-containing protein): enables, IPI with RefSeq:NC_002947.3 PMID:21239488

sulfonate dioxygenase activity (molecular function, GO:0000907)
- tauD: enables, IDA PMID:22221834

tRNA 2-(methylsulfanyl)-N(6)-isopentenyladenosine(37) hydroxylase activity (molecular function, GO:0045301)
- miaE (tRNA 2-(methylsulfanyl)-N(6)-isopentenyladenosine(37) hydroxylase): enables, EXP PMID:32785618

taurine dioxygenase activity (molecular function, GO:0000908)
- tauD: enables, IDA PMID:22221834

transaldolase activity (molecular function, GO:0004801)
- tal (Transaldolase): enables, ISS

transcription cis-regulatory region binding (molecular function, GO:0000976)
- hmgA: enables, IPI with RefSeq:NC_002947.3 PMID:15262943
- catR: enables, IPI with RefSeq:NC_002947.3 PMID:1649820; enables, IPI with RefSeq:NC_002947.3 PMID:9079907; enables, EXP PMID:1649820
- hexR: enables, IPI with RefSeq:NC_002947.3 PMID:19506074
- glnG: enables, IPI with RefSeq:NC_002947.3 PMID:19648236; enables, IPI with RefSeq:NC_002947.3 PMID:20735780; enables, IMP PMID:20735780
- gltP: enables, IPI with RefSeq:NC_002947.3 PMID:18310026
- lexA2: enables, IMP PMID:15458417
- phhR: enables, IPI with RefSeq:NC_002947.3 PMID:17217960; enables, IPI with RefSeq:NC_002947.3 PMID:19781550; enables, IMP PMID:17217960
- pcaR: enables, IMP PMID:8083169
- colR: enables, IPI with RefSeq:NC_002947.3 PMID:19445690
- PP_2144: enables, IPI with RefSeq:NC_002947.3 PMID:11914368
- ptxS: enables, IPI with RefSeq:NC_002947.3 PMID:20581202
- fnrA: enables, IPI with RefSeq:NC_002947.3 PMID:18341582
- ihfA: enables, IPI with RefSeq:NC_002947.3 PMID:17217960; enables, IMP PMID:17217960; enables, IMP PMID:21958188
- crp: enables, IMP PMID:22081386; enables, IPI with RefSeq:NC_002947.3 PMID:22081386
- rpoN: enables, IPI with RefSeq:NC_004956.1 PMID:19570137

uridylyltransferase activity (molecular function, GO:0070569)
- murU: enables, IDA PMID:23831760; enables, IDA PMID:25767118

cytoplasm (cellular component, GO:0005737)
- sdhE (FAD assembly factor SdhE): located in, ISS
- arsR1 (Arsenic resistance transcriptional regulator ArsR1): located in, EXP PMID:27208139
- arsR2 (Arsenic resistance transcriptional regulator ArsR2): located in, EXP PMID:27208139
- dnaN (Beta sliding clamp): located in, ISS

periplasmic space (cellular component, GO:0042597)
- pvdR (Pyoverdine export membrane fusion protein PvdR): located in, EXP PMID:36807028
- qhnDH: located in, ISS
- algG (Mannuronan C5-epimerase): located in, ISS
- alr: located in, EXP PMID:30008699

plasma membrane (cellular component, GO:0005886)
- pvdT (Pyoverdine export ATP-binding/permease protein PvdT): located in, EXP PMID:36807028

protein-DNA complex (cellular component, GO:0032993)
- hmgA: part of, IPI with RefSeq:NC_002947.3 PMID:15262943
- catR: part of, IPI with RefSeq:NC_002947.3 PMID:1649820; part of, IPI with RefSeq:NC_002947.3 PMID:9079907; part of, EXP PMID:1649820
- hexR: part of, IPI with RefSeq:NC_002947.3 PMID:19506074
- glnG: part of, IPI with RefSeq:NC_002947.3 PMID:19648236; part of, IPI with RefSeq:NC_002947.3 PMID:20735780; part of, IMP PMID:20735780
- gltP: part of, IPI with RefSeq:NC_002947.3 PMID:18310026
- lexA2: part of, IMP PMID:15458417
- phhR: part of, IPI with RefSeq:NC_002947.3 PMID:17217960; part of, IPI with RefSeq:NC_002947.3 PMID:19781550; part of, IMP PMID:17217960
- pcaR: part of, IMP PMID:8083169; part of, IPI with RefSeq:NC_002947.3 PMID:10231483
- colR: part of, IPI with RefSeq:NC_002947.3 PMID:19445690
- PP_2144: part of, IPI with RefSeq:NC_002947.3 PMID:11914368
- ptxS: part of, IPI with RefSeq:NC_002947.3 PMID:20581202
- cra: part of, IPI with RefSeq:NC_002947.3 PMID:21239488
- fnrA: part of, IPI with RefSeq:NC_002947.3 PMID:18341582
- ihfA: part of, IPI with RefSeq:NC_002947.3 PMID:17217960; part of, IMP PMID:17217960; part of, IMP PMID:21958188
- crp: part of, IMP PMID:22081386; part of, IPI with RefSeq:NC_002947.3 PMID:22081386
- rpoN: part of, IPI with RefSeq:NC_004956.1 PMID:19570137

L-lysine catabolic process (biological process, GO:0019477)
- davD: involved in, ISS
- davT: involved in, IMP PMID:11679348

L-phenylalanine catabolic process (biological process, GO:0006559)
- hmgA: involved in, IDA PMID:23858455

L-tyrosine catabolic process (biological process, GO:0006572)
- hmgA: involved in, IDA PMID:23858455

N-acetylmuramic acid metabolic process (biological process, GO:0097172)
- murU: involved in, IMP PMID:23831760
- amgK: involved in, IDA PMID:23831760
- mupP: involved in, IDA PMID:28351914

amino acid metabolic process (biological process, GO:0006520)
- thiO: involved in, IDA PMID:26875494

gallate catabolic process (biological process, GO:0019396)
- galB: involved in, IDA PMID:21219457
- galD: involved in, IDA PMID:21219457
- galA: involved in, IDA PMID:21219457
- galC: involved in, IDA PMID:21219457

glycerol metabolic process (biological process, GO:0006071)
- glpK: involved in, ISS

negative regulation of DNA-templated transcription (biological process, GO:0045892)
- hmgA: involved in, IDA PMID:15262943
- glnG: involved in, IDA PMID:20735780
- lexA2: involved in, EXP PMID:15458417; involved in, EXP PMID:17933893
- pcaR: involved in, IEP PMID:8083169
- lexA1 (LexA repressor 1): involved in, EXP PMID:17933893
- fnrA: involved in, EXP PMID:18341582
- oxyR (HTH lysR-type domain-containing protein): involved in, EXP PMID:17107553

nicotinate catabolic process (biological process, GO:1901848)
- nicC: involved in, IDA PMID:18678916
- nicX: involved in, IDA PMID:18678916
- nicB: involved in, IDA PMID:18678916
- nicF: involved in, IDA PMID:18678916
- nicD: involved in, IDA PMID:18678916
- nicA: involved in, IDA PMID:18678916

peptidoglycan turnover (biological process, GO:0009254)
- murU: involved in, IMP PMID:23831760
- amgK: involved in, IMP PMID:23831760
- mupP: involved in, IMP PMID:28351914

positive regulation of DNA-templated transcription (biological process, GO:0045893)
- catR: involved in, IDA PMID:9079907
- fnrA: involved in, EXP PMID:18341582
- rpoN: involved in, IDA PMID:19570137

protein homotetramerization (biological process, GO:0051289)
- maiA: involved in, ISS

quinate catabolic process (biological process, GO:0019631)
- quiC1: involved in, ISS PMID:27706847

shikimate catabolic process (biological process, GO:0019633)
- quiC1: involved in, ISS PMID:27706847

sulfur compound catabolic process (biological process, GO:0044273)
- tauD: involved in, IDA PMID:22221834

thiamine biosynthetic process (biological process, GO:0009228)
- thiO: involved in, NAS PMID:26875494

Organism: Pseudomonas putida KT2440
